Gene list: GOMF_PEROXISOME_SIGNAL_SEQUENCE_RECEPTOR_ACTIVITY
Species: Homo sapiens
Database: MSigDB 2026.2.Hs, GO molecular function
Description: peroxisome signal sequence receptor activity
Exact source: GO:0000268

Members (6):
- BABAM2 (BRISC and BRCA1 A complex member 2)
- PEX19 (peroxisomal biogenesis factor 19)
- PEX39 (peroxisomal biogenesis factor 39)
- PEX5 (peroxisomal biogenesis factor 5)
- PEX5L (peroxisomal biogenesis factor 5 like)
- PEX7 (peroxisomal biogenesis factor 7)
